Kinase: BTK (Bruton tyrosine kinase)
Species: Homo sapiens
Database: KEA3, STRING library
Content: functional partners from STRING

Associated proteins (2058):
A1BG, A1BG-AS1, ABI1, ABI2, ABI3, ABL1, ABTB1, ACAP1, ACP5, ACRBP, ACSL5, ACTB, ACTC1, ACTG1, ADA, ADAM8, ADAP1, ADCY10, ADGRB1, ADM2, ADORA2A, ADORA3, AFAP1, AFF1, AGA,
AGER, AGFG1, AGO2, AGRN, AICDA, AIF1, AIRE, AKAP17A, AKR1C3, AKT1, AKT1S1, ALAS2, ALB, ALDOA, ALDOB, ALDOC, ALG1, ALG11, ALG1L1P, ALG1L2, ALG2, ALK, ALKBH5, ALOX5, ALOX5AP,
AMH, ANGPTL6, ANK1, ANKHD1, ANKRD17, ANKRD27, ANKRD28, ANKRD42, ANKRD44, ANKRD54, ANKRD9, ANKS3, ANKS6, ANPEP, ANXA5, AOAH, APBB1IP, APC, APC2, APOBR, APP, AQP9, AR, ARAP1, ARAP3,
ARF1, ARF3, ARF4, ARF5, ARF6, ARHGAP15, ARHGAP17, ARHGAP25, ARHGAP27, ARHGAP30, ARHGAP35, ARHGAP4, ARHGAP45, ARHGAP9, ARHGDIB, ARHGEF1, ARHGEF12, ARHGEF4, ARHGEF6, ARID1A, ARID3A, ARL1, ARL10, ARL11, ARL13B,
ARL14, ARL15, ARL16, ARL17A, ARL17B, ARL3, ARL4A, ARL4C, ARL4D, ARL5A, ARL5B, ARL5C, ARL6, ARL8A, ARL8B, ARL9, ARPC1B, ARRDC2, ARRDC5, ASAP1, ASB2, ASGR2, ATAD2B, ATG5, ATM,
ATP11C, ATP2A3, ATP6V0D2, ATP7A, ATP7B, ATP8B4, ATR, ATRX, ATXN2, ATXN2L, AURKA, AVPR2, AXIN1, AXIN2, AZI2, B2M, B4GALT1, BACH2, BANK1, BARD1, BATF, BAZ1A, BAZ2B, BCAR1, BCL10,
BCL2, BCL2A1, BCL2L1, BCL2L11, BCL2L2, BCL3, BCL6, BCR, BDNF, BECN1, BIN2, BIRC2, BIRC3, BIRC6, BLK, BLNK, BMP10, BMP15, BMP2, BMP3, BMP4, BMP5, BMP6, BMP7, BMP8A,
BMP8B, BMX, BNC1, BPTF, BRCA1, BRD2, BRD3, BRD4, BRDT, BTLA, BUB1B-PAK6, C1QA, C1QB, C1R, C1S, C3, C3AR1, CABS1, CACNA1E, CACNA2D4, CALCRL, CALHM6, CALM1, CALM3, CALR,
CAMK1, CAMK4, CAMLG, CAMP, CANX, CARD10, CARD11, CARD16, CARD9, CARTPT, CASK, CASKIN2, CASP1, CASP3, CASP5, CASP8, CASP9, CAT, CAV1, CBFA2T3, CBL, CBLB, CBLC, CCL19, CCL2,
CCL21, CCL22, CCL23, CCL3, CCL4, CCL5, CCND1, CCND2, CCND3, CCNE1, CCNE2, CCR1, CCR2, CCR3, CCR5, CCR6, CCR7, CCRL2, CD14, CD180, CD19, CD1A, CD1C, CD1D, CD2,
CD200, CD200R1, CD209, CD22, CD24, CD244, CD247, CD27, CD274, CD276, CD28, CD300A, CD300C, CD300LB, CD300LF, CD33, CD34, CD37, CD38, CD3D, CD3E, CD3G, CD4, CD40, CD40LG,
CD44, CD48, CD5, CD52, CD53, CD58, CD59, CD68, CD69, CD72, CD74, CD79A, CD79B, CD80, CD81, CD83, CD84, CD86, CD8A, CD8B, CD9, CD93, CD99, CDC14A, CDC16,
CDC25A, CDC34, CDC37, CDC42, CDC7, CDK1, CDK2, CDK4, CDK6, CDKN1A, CDKN1B, CDKN2A, CDKN2B, CDKN2C, CDKN3, CEACAM1, CEACAM21, CEACAM3, CEACAM4, CEBPA, CEBPE, CEL, CELF2, CENPA, CENPF,
CENPI, CEP192, CEP70, CERK, CERS1, CETP, CFL1, CFL2, CFLAR, CFP, CHD7, CHD9, CHEK1, CHEK2, CHIC2, CHKA, CHKB, CHUK, CIB1, CIITA, CISH, CLCN5, CLEC10A, CLEC12A, CLEC12B,
CLEC1B, CLEC4A, CLEC4C, CLEC4D, CLEC4E, CLEC5A, CLEC6A, CLEC7A, CLECL1, CLIC1, CLIC2, CLIC3, CLIC4, CLIC5, CLIC6, CLINT1, CLIP4, CLTC, CLTCL1, CMKLR1, CMPK2, CMTM3, CNKSR2, CNKSR3, COL1A1,
COL4A5, CORO1A, CORT, CP, CPLANE2, CR1, CR2, CRB1, CRB2, CRBN, CREB1, CREBBP, CRK, CRKL, CRLF2, CRY1, CRY2, CRYGA, CSF1, CSF1R, CSF2, CSF2RA, CSF2RB, CSF3, CSF3R,
CSH2, CSK, CSNK2A2, CSNK2B, CST7, CSTB, CTH, CTLA4, CTNNB1, CTSG, CTSK, CTSL, CTSS, CTTN, CUL3, CUL5, CX3CR1, CXCL1, CXCL10, CXCL12, CXCL13, CXCL8, CXCL9, CXCR1, CXCR2,
CXCR3, CXCR4, CXCR5, CYBA, CYBB, CYBRD1, CYCS, CYLD, CYP3A4, CYTH1, CYTH2, CYTH3, CYTH4, CYTIP, DAAM1, DAAM2, DAND5, DAPP1, DBNL, DCK, DCLRE1A, DCLRE1C, DCSTAMP, DDX3X, DDX41,
DECR1, DEF6, DENND1C, DERA, DERL1, DERL2, DERL3, DIABLO, DIAPH3, DICER1, DIRAS1, DIRAS2, DIRAS3, DKC1, DKK1, DLG1, DLG4, DLG5, DLL4, DMC1, DMD, DMXL1, DNAJC27, DNAJC6, DNM2,
DNTT, DOCK1, DOCK11, DOCK2, DOCK6, DOCK8, DOK1, DOK2, DOK3, DOK4, DOK5, DOK6, DOK7, DOLPP1, DPEP2, DRD5, DROSHA, DRP2, DSE, DSEL, DST, DSTN, DUOXA1, DUSP1, DUSP12,
DUSP2, DUSP22, DUSP3, DUSP4, DUSP5, DUSP6, DUSP7, DVL1, DVL2, DVL3, DYRK1A, E2F2, E2F3, E2F4, E2F5, EBF1, EEA1, EEF1A1, EEF1A2, EEIG1, EFNA1, EFNA2, EFNA3, EFNA4, EFNA5,
EFNB1, EFNB2, EFNB3, EGF, EGFLAM, EGFR, EGR1, EGR2, EIF2AK3, EIF4E, EIF4EBP1, EIF4G1, ELF4, ELN, EML4, ENAH, ENO1, ENO2, ENO3, ENO4, ENPP3, EP300, EPB41, EPN1, EPN2,
EPO, EPOR, EPRS1, EPS15, EPS15L1, EPS8, EPS8L1, ERAS, ERBB2, ERBB3, ERBB4, ERLEC1, ERVV-1, ERVW-1, ESR1, ETNK1, ETNK2, ETS1, ETS2, ETV6, EVI2A, EVI2B, EVL, EVPL, EWSR1,
EXOSC9, EYS, EZH2, EZR, F13A1, F2, F5, F8, F9, FADD, FAM117A, FAM174C, FAM78A, FAS, FASLG, FBN2, FBXW7, FCER1A, FCER1G, FCER2, FCGR1A, FCGR1BP, FCGR2A, FCGR2B, FCGR3A,
FCGR3B, FCRL4, FCRLA, FER, FERMT3, FES, FGA, FGD1, FGD2, FGD3, FGF13, FGF2, FGFR1, FGFR2, FGFR3, FGFR4, FGL2, FGR, FHDC1, FKBP10, FKBP11, FKBP14, FKBP15, FKBP1A, FKBP1B,
FKBP1C, FKBP2, FKBP3, FKBP4, FKBP5, FKBP6, FKBP7, FKBP8, FKBP9, FLI1, FLT1, FLT3, FLT4, FMN1, FMN2, FMNL1, FMNL3, FN1, FOLR2, FOS, FOXA1, FOXA2, FOXM1, FOXO1, FOXO3,
FOXP1, FOXP3, FPR1, FPR2, FPR3, FRAT1, FRAT2, FRK, FRMPD2, FRS2, FRS3, FTH1, FUNDC2, FURIN, FUT7, FXN, FYB1, FYN, G6PD, GAA, GAB1, GAB2, GAB3, GAB4, GAK,
GAPDH, GAPT, GAS7, GATA1, GATA2, GATA3, GBA1, GCG, GCM2, GCSAM, GDF1, GDF10, GDF11, GDF15, GDF2, GDF3, GDF5, GDF6, GDF7, GDF9, GEM, GFI1, GGT1, GH1, GHRH,
GHRHR, GIMAP4, GIMAP5, GIMAP6, GIMAP7, GIMAP8, GJA8, GLA, GLUL, GMFG, GMIP, GNA12, GNA15, GNAQ, GNB1, GNG2, GNGT2, GNRH1, GNRHR, GOPC, GOSR1, GP1BA, GP5, GP6, GP9,
GPN2, GPR132, GPR174, GPR183, GPR55, GPR65, GPR84, GPRIN2, GPSM3, GRAP, GRAP2, GRAPL, GRB14, GRB2, GRID2IP, GRIP1, GRIP2, GRK2, GRK3, GRK6, GSK3A, GSK3B, GSN, GSTA4, GSTM3,
GTF2I, GTF2IRD1, GUK1, GYPC, GYS1, GYS2, GZMB, GZMM, H2AZ1, H2BC21, H3-7, HACE1, HAMP, HAVCR2, HAX1, HCAR3, HCK, HCLS1, HCN4, HCST, HDAC1, HDAC2, HDC, HDX, HELT,
HELZ2, HEPH, HFE, HGF, HGS, HHEX, HIF1A, HIPK2, HJV, HK1, HK3, HLA-A, HLA-B, HLA-DMA, HLA-DMB, HLA-DOB, HLA-DPA1, HLA-DPB1, HLA-DQA1, HLA-DQB1, HLA-DRA, HLA-DRB1, HLA-E, HLA-F, HMGB1,
HMOX1, HMOX2, HMX1, HNRNPU, HNRNPUL1, HOXA9, HPGDS, HPRT1, HRAS, HSD11B2, HSH2D, HSP90AA1, HSP90AB1, HSP90B1, HSPA1A, HSPA4, HSPA6, HSPA8, HSPB3, HSPBP1, HSPG2, HUNK, HVCN1, HYDIN, IBTK,
ICAM1, ICAM3, ICOS, ICOSLG, IDH1, IDH2, IDO1, IFI30, IFIH1, IFIT2, IFNA1, IFNA17, IFNA2, IFNA21, IFNB1, IFNG, IFNGR1, IFNL1, IGDCC3, IGF1, IGF1R, IGF2, IGFBP3, IGHMBP2, IGHV3-11,
IGHV3-15, IGHV3-43D, IGHV4-38-2, IGLL1, IGLL5, IKBKB, IKBKG, IKZF1, IKZF3, IL10, IL10RA, IL12RB1, IL13, IL15, IL16, IL17A, IL17C, IL18, IL18RAP, IL1B, IL1R1, IL1RAPL2, IL1RN, IL2, IL21R,
IL2RA, IL2RB, IL2RG, IL3, IL36R, IL3RA, IL4, IL4R, IL5, IL5RA, IL6, IL6R, IL7, IL7R, IL9R, ILK, ILKAP, INF2, INHA, INHBA, INHBB, INHBC, INHBE, INPP4A, INPP4B,
INPP5B, INPP5D, INPP5E, INPP5J, INPP5K, INPPL1, INS, INS-IGF2, INSM2, INVS, IPCEF1, IPMK, IRAG2, IRAK1, IRAK2, IRAK3, IRAK4, IRF1, IRF2, IRF3, IRF4, IRF5, IRF7, IRF8, IRS1,
IRS2, IRS4, ISG15, ITGA2, ITGA2B, ITGA4, ITGAL, ITGAM, ITGAX, ITGB1, ITGB2, ITGB3, ITGB7, ITK, ITPKB, ITPKC, ITPR1, ITPR2, ITPR3, ITSN1, ITSN2, JAG1, JAK1, JAK2, JAK3,
JCHAIN, JUN, JUNB, KAT2B, KATNB1, KCNA3, KCNAB2, KCNMA1, KCNQ1, KDM1A, KDM6A, KDM6B, KDR, KHDRBS1, KHDRBS2, KIAA1614, KIDINS220, KIF11, KIF16B, KIF1A, KIF1B, KIF1C, KIF20A, KIF21B, KIT,
KITLG, KLF1, KLF2, KLHDC2, KLHL36, KLHL6, KLHL7, KLRC2, KLRD1, KLRF1, KLRK1, KMT2B, KMT2D, KRAS, KRTAP1-3, LAG3, LAIR1, LAMP1, LAPTM5, LAT, LAT2, LAX1, LCK, LCP1, LCP2,
LDLR, LEF1, LEFTY1, LEFTY2, LEP, LGALS4, LGALS9, LGR5, LILRA1, LILRA4, LILRB1, LILRB2, LILRB3, LILRB4, LIMD2, LIMS1, LINGO3, LIPN, LMO2, LNX1, LNX2, LOC102724560, LONRF2, LOX, LPAR5,
LPXN, LRGUK, LRIT1, LRIT3, LRPAP1, LRR1, LRRC18, LRRC25, LRRC3, LRRC70, LRRC8A, LRRK2, LSP1, LST1, LTB, LY6D, LY75, LY86, LY9, LY96, LYL1, LYN, LYZ, MACF1, MAEL,
MAG, MAGI3, MAL, MALT1, MAN2B1, MAP2K1, MAP2K2, MAP2K4, MAP2K5, MAP2K7, MAP3K1, MAP3K14, MAP3K15, MAP3K4, MAP3K5, MAP3K6, MAP3K7, MAP3K8, MAP4K1, MAP4K4, MAPK1, MAPK10, MAPK11, MAPK12, MAPK13,
MAPK14, MAPK15, MAPK3, MAPK4, MAPK6, MAPK7, MAPK8, MAPK8IP3, MAPK9, MAPKAPK5, MARCHF1, MARCHF5, MAST1, MATK, MAX, MBNL1, MCEMP1, MCF2, MCL1, MCM6, MCOLN2, MDM2, MED28, MEF2B, MEF2C,
MEFV, MELK, MET, MFNG, MFSD1, MGAM, MIB1, MIB2, MID1, MILR1, MLLT1, MLLT3, MME, MMP8, MMP9, MNDA, MOB3C, MOGS, MON1B, MPDZ, MPEG1, MPL, MPO, MPP1, MPP2,
MPP7, MRAS, MRC1, MRPL16, MRPS22, MRRF, MS4A1, MS4A14, MS4A2, MS4A3, MS4A4A, MS4A6A, MS4A7, MSH6, MSI2, MSN, MST1R, MSTN, MTAP, MTMR4, MTOR, MTR, MX2, MYB, MYC,
MYD88, MYL10, MYL2, MYL4, MYO1F, MYO1G, MYO9B, MYSM1, NADK, NBPF1, NBPF12, NCF1, NCF2, NCF4, NCK1, NCK2, NCKAP1, NCKAP1L, NCKIPSD, NCR3, NCS1, NDUFA6, NEDD4, NEK2, NEK8,
NEU2, NF1, NFAM1, NFAT5, NFATC1, NFATC2, NFATC3, NFE2, NFKB1, NFKB2, NFKBIA, NFKBIB, NFKBIE, NFKBIL1, NFKBIZ, NGF, NHERF1, NHERF2, NHERF4, NIM1K, NKG7, NLE1, NLRC4, NLRP12, NLRP3,
NME8, NOD1, NOD2, NODAL, NOL6, NOMO1, NOMO2, NOMO3, NOP53, NOS2, NOS3, NOTCH1, NOTCH2, NOTCH2NLA, NOTCH3, NPEPPS, NPHP3, NPM1, NPSR1, NR0B2, NR4A1, NRAS, NRP1, NRROS, NSF,
NT5C1A, NT5C1B, NTF3, NTF4, NUCLEOLIN, NUMB, NUMBL, NUP98, OAS1, OCM, OCRL, OCSTAMP, ODC1, OPRL1, OR2H2, ORAI1, ORC1, OS9, OSCAR, OSM, OXER1, P2RX1, P2RY10, P2RY13, P2RY8,
P3H4, P4HB, PAG1, PAK1, PAK2, PAK3, PAK4, PAK5, PALS2, PAPLN, PARD3, PARD3B, PARD6A, PARD6B, PARD6G, PARP1, PARVA, PARVG, PASK, PATJ, PAWR, PAX5, PBX1, PDCD1, PDCD1LG2,
PDCD4, PDGFRB, PDIA3, PDIA4, PDLIM2, PDLIM5, PDLIM7, PDP1, PDP2, PDPK1, PDZD11, PDZD2, PDZD7, PDZK1, PECAM1, PELI1, PELI2, PFN2, PGAM5, PGK1, PGLYRP1, PGM3, PHKA2, PHLPP1, PHLPP2,
PI3, PI4KA, PI4KB, PIANP, PIDD1, PIGA, PIK3AP1, PIK3C2A, PIK3C2B, PIK3C2G, PIK3C3, PIK3CA, PIK3CB, PIK3CD, PIK3CG, PIK3R1, PIK3R2, PIK3R3, PIK3R5, PIK3R6, PIKFYVE, PILRA, PIM1, PIM2, PIM3,
PINLYP, PIP4K2A, PIP4K2B, PIP4K2C, PIP5K1A, PIP5K1B, PIP5K1C, PKDREJ, PKHD1, PKHD1L1, PKLR, PKM, PKMYT1, PKN1, PLA2G4A, PLCB1, PLCB2, PLCB3, PLCB4, PLCD1, PLCD3, PLCD4, PLCE1, PLCG1, PLCG2,
PLCH1, PLCH2, PLCL1, PLCL2, PLCZ1, PLD1, PLD2, PLD4, PLEK, PLEKHA1, PLEKHA2, PLEKHA3, PLEKHA4, PLK1, PLS3, PLXNA1, PLXNA2, PLXNA3, PLXNA4, PLXNB1, PLXNB2, PLXNB3, PLXNC1, PLXND1, PMAIP1,
PNOC, POLR2B, POLR2D, POMC, PON1, POTEF, POU2AF1, POU2F1, POU2F2, PP2D1, PPBP, PPEF1, PPEF2, PPIA, PPM1A, PPM1B, PPM1D, PPM1E, PPM1F, PPM1G, PPM1K, PPM1L, PPM1N, PPP1CA, PPP1CB,
PPP1CC, PPP1R10, PPP1R12C, PPP1R13B, PPP1R16B, PPP2CA, PPP2CB, PPP2R5A, PPP2R5B, PPP2R5C, PPP2R5D, PPP2R5E, PPP3CA, PPP3CB, PPP3CC, PPP3R1, PPP4C, PPP5C, PPP5D1P, PPP6C, PPTC7, PRDM1, PRDM10, PREB, PREX1,
PRF1, PRG2, PRKAA1, PRKAA2, PRKACA, PRKAR1A, PRKCA, PRKCB, PRKCD, PRKCE, PRKCG, PRKCQ, PRKCZ, PRKD1, PRKDC, PRKRA, PRNP, PROP1, PRSS57, PRX, PSD4, PSMB9, PSTPIP1, PTAFR, PTCHD3,
PTCRA, PTEN, PTGER4, PTGS1, PTGS2, PTK2, PTK2B, PTP4A2, PTP4A3, PTPN1, PTPN11, PTPN12, PTPN13, PTPN14, PTPN18, PTPN2, PTPN20, PTPN21, PTPN22, PTPN23, PTPN3, PTPN4, PTPN5, PTPN6, PTPN7,
PTPN9, PTPRA, PTPRB, PTPRC, PTPRCAP, PTPRD, PTPRE, PTPRF, PTPRG, PTPRH, PTPRJ, PTPRK, PTPRM, PTPRN, PTPRN2, PTPRO, PTPRQ, PTPRR, PTPRS, PTPRT, PTPRU, PTPRZ1, PTS, PXN, PYCARD,
RAB11A, RAB11B, RAB12, RAB14, RAB25, RAB2A, RAB2B, RAB39A, RAB39B, RAB42, RAB44, RAB4A, RAB4B, RAB7A, RAB8A, RABEP2, RABGEF1, RABL2A, RABL2B, RAC1, RAC2, RAC3, RAD1, RAD51, RAD51B,
RAD51C, RAD51D, RAD54L, RAF1, RAG1, RAG2, RALA, RALB, RALGDS, RALGPS2, RAP1A, RAP1B, RAP1GAP, RAP2A, RAP2B, RAP2C, RAPGEF1, RASA1, RASA2, RASA3, RASA4, RASAL1, RASAL3, RASD1, RASD2,
RASGRF1, RASGRF2, RASGRP1, RASGRP2, RASGRP3, RASGRP4, RASL10A, RASL10B, RASL11A, RASL11B, RASL12, RASSF5, RB1, RBM15, RBMX, RBPJ, RCSD1, RDX, REL, RELA, RELB, REM1, REM2, RERG, RERGL,
RESP18, RET, RETN, REV1, RFTN1, RFXANK, RGS1, RGS10, RGS11, RGS12, RGS13, RGS14, RGS16, RGS17, RGS18, RGS19, RGS2, RGS20, RGS21, RGS3, RGS4, RGS5, RGS6, RGS7, RGS8,
RGS9, RHBDF2, RHBDL3, RHEB, RHEBL1, RHO, RHOA, RHOB, RHOBTB1, RHOBTB2, RHOBTB3, RHOC, RHOD, RHOF, RHOG, RHOH, RHOJ, RHOQ, RHOT1, RHOT2, RHOU, RHOV, RIC8A, RIC8B, RICTOR,
RIN3, RIPK3, RIT1, RIT2, RNASE1, RNASE2, RNASE3, RNASE6, RND1, RND2, RND3, RNF31, ROS1, RPL10, RPL10L, RPL7, RPP30, RPS6, RPS6KA1, RPS6KA5, RPS6KB1, RPS6KB2, RPS6KC1, RPTOR, RRAD,
RRAS, RRAS2, RSU1, RUBCNL, RUFY4, RUNX3, RXFP2, S100A10, S100A11, S100A12, S100A8, S100A9, S100B, S100Z, S1PR1, S1PR4, SAMD5, SAMHD1, SAMSN1, SARM1, SASH1, SASH3, SCD, SCD5, SDC1,
SEC61B, SEL1L3, SELE, SELL, SELP, SELPLG, SEMA4A, SEMA4D, SENP3, SERPINA1, SERPINA4, SERPING1, SFN, SGK1, SGK2, SGK3, SH2B2, SH2B3, SH2D1A, SH2D1B, SH2D2A, SH2D3C, SH3BP2, SH3BP5, SH3KBP1,
SH3PXD2A, SH3YL1, SHANK1, SHANK2, SHC1, SHC2, SHC3, SHC4, SIGLEC1, SIGLEC12, SIGLEC14, SIGLEC5, SIGLEC6, SIGLEC7, SIGLEC9, SIL1, SIRPD, SIT1, SKAP1, SKP1, SLA, SLAMF1, SLAMF6, SLAMF7, SLC11A1,
SLC11A2, SLC12A2, SLC15A3, SLC25A12, SLC25A13, SLC25A16, SLC2A1, SLC2A4, SLC2A5, SLC2A9, SLC35B2, SLC37A1, SLC37A2, SLC39A1, SLC3A2, SLC40A1, SLC45A1, SLC45A2, SLC45A4, SLC67A1, SLC7A1, SLC9A9, SLFN14, SMAD2, SMAD3,
SMAD4, SMAD5, SMAD7, SMAD9, SMARCC2, SMARCE1, SNAP23, SNRNP40, SNRPD2, SNX12, SNX18, SNX20, SNX33, SNX9, SOCS1, SOCS2, SOCS3, SOD1, SOD2, SOS1, SOS2, SOX11, SP140, SP3, SPAG9,
SPAST, SPEN, SPG7, SPI1, SPIB, SPIN1, SPN, SPNS3, SRC, SRF, SRGAP2, SRGAP3, SRGN, SSH2, STAB1, STAP1, STAT1, STAT2, STAT3, STAT4, STAT5A, STAT5B, STAT6, STEAP4, STIM1,
STIM2, STK10, STK11, STK40, STS, STX11, SUCNR1, SYAP1, SYK, SYNJ1, SYNJ2, SYNJ2BP, TAB1, TAB2, TAF6, TAF7, TAF7L, TAFAZZIN, TAGAP, TAMALIN, TANK, TAP1, TBC1D10C, TBCE, TBK1,
TBKBP1, TBX21, TBXAS1, TCF3, TCF7L2, TCL1A, TCL1B, TDRD6, TEC, TESC, TFEC, TFR2, TFRC, TG, TGFB1, TGFB2, TGFB3, TGM3, TGM5, THEMIS2, THY1, TIAM1, TICAM1, TICAM2, TIFAB,
TIMM10, TIMM13, TIMM23, TIMM23B, TIMM8A, TIMM9, TIPE2, TIRAP, TLR1, TLR10, TLR2, TLR3, TLR4, TLR5, TLR6, TLR7, TLR8, TLR9, TMC8, TMEM71, TMSB4X, TNF, TNFAIP3, TNFRSF10A, TNFRSF11A,
TNFRSF13B, TNFRSF13C, TNFRSF14, TNFRSF17, TNFRSF18, TNFRSF1A, TNFRSF1B, TNFRSF25, TNFRSF4, TNFRSF8, TNFRSF9, TNFSF10, TNFSF11, TNFSF13, TNFSF13B, TNFSF8, TNK1, TNK2, TNNI2, TNS1, TNS2, TNS3, TOLLIP, TOR1A, TP53,
TP53BP2, TP53RK, TPM1, TPM2, TPM3, TPM4, TPTE, TRAF1, TRAF2, TRAF3, TRAF3IP3, TRAF4, TRAF5, TRAF6, TRAF7, TRAP1, TRAT1, TREM1, TREM2, TREML1, TREML2, TRIB1, TRIB2, TRIB3, TRIM21,
TRIM23, TRIM33, TRPC3, TRPV2, TSC2, TSKU, TSPAN32, TSSK1B, TSSK2, TSSK3, TSSK4, TSSK6, TTBK1, TTC24, TTC9C, TUBA1A, TUBB, TUBB1, TUBB2A, TWIST1, TXK, TXN, TXNIP, TYK2, TYR,
TYROBP, UAP1, UAP1L1, UBA7, UBASH3A, UBASH3B, UBE2A, UBE2B, UBE2C, UBE2D1, UBE2D2, UBE2D3, UBE2D4, UBE2E1, UBE2E2, UBE2E3, UBE2G1, UBE2I, UBE2J1, UBE2K, UBE2L3, UBE2L6, UBE2N, UBE2O, UBE2R2,
UBE2S, UBE2T, UBE2U, UBE2V1, UBE2W, UBE2Z, UBR5, UGP2, UGT2B17, UNC13D, UNC93B1, UNG, USF1, USH1C, USP32, UTRN, VAMP8, VASP, VAV1, VAV2, VAV3, VCAM1, VCL, VEGFA, VNN2,
VPREB1, VPS35, VSIG4, VWA1, VWF, WAS, WASF2, WASL, WDFY2, WDFY4, WDR18, WDR64, WDTC1, WEE1, WHRN, WIPF1, WIPF2, WIPF3, WNT16, WNT5A, WNT6, WT1, XBP1, XIAP, XPO1,
XRCC3, YARS1, YES1, YWHAB, YWHAE, YWHAG, YWHAH, YWHAQ, YWHAZ, ZAP70, ZBTB22, ZBTB25, ZBTB7A, ZCCHC9, ZEB2, ZFX, ZFYVE1, ZFYVE19, ZMYM3, ZNF174, ZNF2, ZNF224, ZNF274, ZNF3, ZNF316,
ZNF423, ZNF521, ZNF529, ZNF618, ZNF622, ZNF768, ZNF831, ZNF853
